microRNA set: mRNA cap binding complex binding (GO:0140262)
Species: Mus musculus
Database: miEAA, GO Annotations indirect mature

microRNAs (2):
- mmu-miR-298-5p
- mmu-miR-503-5p
